# MP_ECTOPIC_CEREBELLAR_GRANULE_CELLS

Organism: Mus musculus
Source: MSigDB 2026.2.Mm, Mammalian Phenotype Ontology

granule cell body resides in a place other than the external or internal granule layer of the cerebellum

Members (14):
Akt3, Pomk, Abl1, Apc2, Cdk5r1, Astn1, Unc5c, Plxnb2, Plxna2, Adgrg1, Sema4c, Rora, Pou1f1, Lyst

Exact source: MP:0002762
